cerebrospinal fluid circulation
Mus musculus, Gene Ontology annotations

The neurological system process driven by motile cilia on ependymal cells of the brain by which cerebrospinal fluid circulates from the sites of secretion to the sites of absorption. In ventricular cavities, the flow is unidirectional and rostrocaudal, in subarachnoid spaces, the flow is multi-directional.

Identifier: GO:0090660
Synonyms: cerebrospinal fluid flow; CSF circulation; CSF flow
Parent terms: is a epithelial cilium movement involved in extracellular fluid movement; is a nervous system process
Aspect: biological process
Evidence codes: IDA direct assay; IGI genetic interaction; IMP mutant phenotype

Genes annotated directly (23):
- Spag16 (sperm associated antigen 16): acts upstream of or within, IGI with Spag6l (occurs in brain ventricle) PMID:17323374
- Aqp4 (aquaporin 4): involved in, IMP PMID:22896675
- Cwh43 (cell wall biogenesis 43 C-terminal homolog): acts upstream of or within, IMP PMID:33459505
- Odad3 (outer dynein arm docking complex subunit 3): acts upstream of or within, IMP PMID:31383820
- Ccdc57 (coiled-coil domain containing 57): acts upstream of or within, IMP PMID:39592607
- Dnaaf11 (dynein axonemal assembly factor 11): acts upstream of or within, IMP (occurs in brain) PMID:27353389
- Cfap53 (cilia and flagella associated protein 53): acts upstream of or within, IMP (occurs in ependymal cell; occurs in brain ventricle; occurs in 9+2 motile cilium) PMID:33347437
- Gmnc (geminin coiled-coil domain containing): acts upstream of or within, IMP PMID:26933123
- Spef2 (sperm flagellar 2): acts upstream of or within, IGI with Cfap54 (occurs in ependymal cell; occurs in brain) PMID:32704025; IGI with Cfap221 (occurs in ependymal cell; occurs in brain) PMID:32704025
- Cfap43 (cilia and flagella associated protein 43): acts upstream of or within, IMP (occurs in brain ventricle) PMID:31884020
- Dnaaf3 (dynein, axonemal assembly factor 3): acts upstream of or within, IMP (occurs in brain) PMID:39289782
- Odad4 (outer dynein arm complex subunit 4): acts upstream of or within, IMP (occurs in brain ventricle) PMID:27486780
- Jhy (junctional cadherin complex regulator): acts upstream of or within, IMP (occurs in brain ventricle) PMID:23906841; IMP (occurs in ependymal cell; occurs in brain ventricle) PMID:29211732
- Spag6l (sperm associated antigen 6-like): acts upstream of or within, IGI with Spag16 (occurs in brain ventricle) PMID:17323374; IMP (occurs in brain ventricle) PMID:25393619
- Ccdc39 (coiled-coil domain containing 39): acts upstream of or within, IMP PMID:21515572; IMP PMID:28289722; IMP PMID:29317443; IMP PMID:34992132
- Cfap221 (cilia and flagella associated protein 221): acts upstream of or within, IMP (occurs in ependymal cell; occurs in brain) PMID:18039845; IGI with Cfap54 (occurs in ependymal cell; occurs in brain) PMID:32704025; IGI with Spef2 (occurs in ependymal cell; occurs in brain) PMID:32704025
- Katnip (katanin interacting protein): acts upstream of or within, IMP PMID:26714646
- Cfap45 (cilia and flagella associated protein 45): acts upstream of or within, IMP (occurs in brain) PMID:33139725
- Cfap54 (cilia and flagella associated protein 54): acts upstream of or within, IGI with Spef2 (occurs in ependymal cell; occurs in brain) PMID:32704025; IGI with Cfap221 (occurs in ependymal cell; occurs in brain) PMID:32704025
- Ulk4 (unc-51-like kinase 4): acts upstream of or within, IMP PMID:27445138
- Dnah9 (dynein, axonemal, heavy chain 9): acts upstream of or within, IMP (occurs in ependymal cell; occurs in brain ventricle; occurs in 9+2 motile cilium) PMID:33347437
- Nherf1 (NHERF family PDZ scaffold protein 1): acts upstream of or within, IMP PMID:25775275; IDA (part of cerebral cortex) PMID:28392297
- Daw1 (dynein assembly factor with WDR repeat domains 1): acts upstream of or within, IMP PMID:28289722
